Gene list: signal recognition particle, endoplasmic reticulum targeting (GO:0005786)
Species: Caenorhabditis elegans
Database: WormEnrichr library Coexpression Predicted GO Cellular Component 2018
Set type: genes predicted for the term from their co-expression with genes already linked to it

Genes (102):
aps-1, B0035.15, blos-1, blos-4, brc-2, bud-31, C07H6.2, C24D10.6, C43E11.9, cni-1, coq-3, cox-17, cox-6A, csn-5, cuc-1, cup-2, daf-41, djr-1.1, dnj-21, dyrb-1, emg-1, ess-2, exl-1, exos-2, F29A7.6,
F37F2.2, F45G2.9, F53E10.6, F56C11.3, fis-2, fitm-2, gtf-2H4, hpo-18, kbp-4, lido-13, lsm-1, lsm-4, lsm-6, lsm-7, lsm-8, M02B7.2, mals-1, moag-4, mrpl-17, mrpl-18, mrpl-34, mrpl-55, mrpl-58, mrps-16, mrps-18.C,
mrps-18A, mrps-21, mrps-23, mrps-25, mrps-28, mtss-1, mxl-1, mxl-2, natb-1, ndua-2, nol-16, nsun-5, pbs-4, phip-1, pnpt-1, pot-1, prdx-6, psf-2, R07E4.3, rab-6.1, rfk-1, rnf-113, rnp-2, romo-1, rpb-11,
rpb-12, set-29, sftb-6, snr-3, snr-5, snr-6, snu-13, T03F1.12, T13F2.2, tac-1, taf-11.3, taf-13, tdpt-1, tin-10, tomm-20, ubl-5, ubxn-1, ufm-1, W04C9.2, W09C3.4, W09G3.8, Y37D8A.25, Y39B6A.34, Y47G6A.9, Y48A6B.3,
Y48B6A.13, Y54E10A.10
